Organism: Homo sapiens
Source: Comparative Toxicogenomics Database

Therapeutic target genes (1):
- CSF3 (colony stimulating factor 3): PMID 9774950

Marker or mechanism genes (4):
- DMD (dystrophin): PMID 24793134
- HMGA1 (high mobility group AT-hook 1): PMID 18645019
- USP18 (ubiquitin specific peptidase 18): PMID 26555296
- PTGS2 (prostaglandin-endoperoxide synthase 2): PMID 18645019

Disease: Leiomyosarcoma
Identifier: MESH:D007890
